microRNA set: DNA conformation change
Species: Homo sapiens
Database: miEAA, miRPathDB GO Biological process mature

microRNAs (28):
hsa-let-7a-2-3p, hsa-let-7b-5p, hsa-let-7c-3p, hsa-let-7g-3p, hsa-miR-100-5p, hsa-miR-1276, hsa-miR-1296-5p, hsa-miR-146a-3p, hsa-miR-186-5p, hsa-miR-192-5p, hsa-miR-193b-3p, hsa-miR-215-5p, hsa-miR-296-3p, hsa-miR-31-5p, hsa-miR-34a-5p, hsa-miR-3940-5p, hsa-miR-4507, hsa-miR-4766-5p, hsa-miR-484, hsa-miR-505-5p, hsa-miR-5693, hsa-miR-615-3p, hsa-miR-652-3p, hsa-miR-6822-3p, hsa-miR-6839-3p,
hsa-miR-760, hsa-miR-8057, hsa-miR-877-3p
